# ATF3 (activating transcription factor 3)

Organism: Homo sapiens
Source: ChEA3 tissue library, urinary
Content: genes co-expressed with the factor in samples of this tissue

Co-expressed genes (300):
PPP1R15A, JUN, NR4A1, HES1, FOSB, JUNB, SLC25A25, CSRNP1, JUND, EGR1, IER2, EGR2, FOS, ZFP36, MIDN, SRF, ARC, KLF4, DUSP1, TRIB1, JDP2, DUSP5, CIMAP1C, CBX4, TRAF4,
BTG2, SOCS3, MCL1, DNAJB1, LRRC24, RNF44, PIM1, DUSP8, ERF, DLL1, KDM6B, SERTAD3, ID3, RARA, ARID5A, OTUD1, MBD6, MIDEAS, DEDD2, MAFK, KLF6, SIK1, LRCH4, PER1, IER5,
CLDN4, ZNF362, TSPYL2, SPSB3, CLASRP, GADD45B, SHC2, MVB12B, SERTAD1, PTGER4, AC138969.4, TLNRD1, FOXO6, ID1, RFX1, RALGDS, SF1, SCX, PHF1, ZFP36L1, SIX5, NR4A3, APBB3, PCIF1, PIM3,
PHF2, BBLN, UBALD1, AKAP17A, CBFA2T3, FAM193B, IRF2BPL, SSBP4, BCL3, OSR2, BNIP5, H1-10, NFKBID, ZFPM1, ANO8, BOC, HSPA1B, CEBPD, RIPK4, EGR4, TAMALIN, NAB2, ELF3, AC108448.2, RP13-766D20.1,
FBRSL1, HOXB8, IGKV2OR2-10, CCDC9, DUSP2, SOBP, CPAMD8, CABLES1, INTS15, ZNF513, HOXC10, SYNGAP1, KRT17P1, TCEA2, RHOB, BRSK1, SMARCD3, PRICKLE4, PAX2, TRIM31, RNF122, MEF2D, ATXN7L2, NFATC4, IER5L,
CACNG4, OR4K7P, GAD2, ACHE, TLE2, KLF10, PHF21A, TIPARP, NPAS4, HSPA1A, ULK1, SSBP3, ZFP36L2, MAP2K7, MMEL1, NR4A2, ETV4, NPEPL1, ZNF414, HDAC5, AMOTL2, NXF1, HEXD, ADAMTS10, BAHCC1,
KRTAP4-8, TMEM94, WHRN, INAFM1, BICRA, ATN1, CRTC1, B4GALNT4, INPPL1, YJU2B, GLI4, MED25, UNCX, RP11-719K4.3, DLG4, DTX3, GNAS, DVL3, SGSM3, PTP4A3, SORCS2, MATCAP1, MEX3D, MAP3K8, SLC75A1,
ARHGAP39, RELA, NPIPB11, RTL5, MYADM, AKAP8L, GAS2L1P1, REM2, SLC22A17, IRF1, PTOV1, FBRS, TOB1, SMAD7, NR2F1, RP11-1212A22.4, ZNF467, PKDCC, HOXD4, FGD3, BMPER, AGR3, HOXC4, GPR173, PLK3,
EVL, CALCA, EBF4, C1QTNF4, RAB11B, KDM2B, CDC42EP4, PCED1A, PLEKHG2, NUAK2, DMPK, ZNF821, MARK4, BCL7A, CXCR5, VPS37B, KB-1269D1.8, USF2, ADAMTS13, FBLN1, DXO, SEMA4C, TMEM259, LRRC4B, HOXA3,
SLC32A1, CTBP1, ZNF423, MTA1, MAP1LC3A, C11orf96, TOB2, IDUA, ATG4B, VILL, RING1, HOXA5, HOXB5, TSPOAP1, PNRC1, FIZ1, BRD1, FOXC1, RAI1, SPPL2B, NFKB2, MXD4, AC009336.19, CYTH2, HNRNPA0,
ATAT1, GDNF, IRF2BP2, MISP, FBN3, CCN1, IKZF4, HES4, OLR1, REC8, C1QTNF3, RP11-81M19.3, SEMA6C, UNK, NCOA7, CH507-42P11.2, LATS2, ARHGAP33, LY6H, RELB, FAM156B, PACS2, MAPK8IP3, SRSF5, CDK9,
C20orf96, RP11-834C11.12, PI4KAP2, CIC, PIP5K1C, FGF17, NTN5, RP11-807H22.6, GAK, ZFTRAF1, NOP53, EYA1, DEFB119, ING1, ID4, HOXD11, GABBR1, METRNL, FBXW4, GTF2IRD2B, ABCA2, FAM53B, CNOT3, ZNF384, ST8SIA2
